Cytosolic selenocysteine-tca transfer rnas (TRNA-C-SEC-TCA)
Drosophila melanogaster, FlyBase gene groups

Identifier: FBgg0000445
Parent terms: subgroup of Cytosolic selenocysteine transfer rnas (TRNA-C-SEC)

Members (1):
- tRNA:SeC-TCA-1-1 (transfer RNA:Selenocysteine-TCA 1-1)
